Organism: Homo sapiens
Source: Enrichr
Each entry lists genes associated with a disease.

## Congenital disorder of glycosylation type 1A
Genes: AHCY, GYPA, MPI, PMM2, PMM1, LEMD3, PTGDS

## Congenital disorder of glycosylation, type 2C
Genes: ITGB2, LAD1, SLC35C1, TAT, DLD, MGAT2, GNE, FUT4

## Congenital duplication of uterus
Genes: DYNC2H1, DYNC2I1, AXIN1, IFT80, WDR35, HOXA13, DYNC2I2

## Congenital dyserythropoietic anemia, type I
Genes: CDAN1, SEC23B, CBX5, CDIN1, KLF1

## Congenital dyserythropoietic anemia, type III
Genes: CDAN1, SEC23B, KIF23, CDIN1, KLF1

## Congenital glucose-galactose malabsorption
Genes: SLC2A2, PTEN, SLC3A2, SLC5A1, ABO, TP53

## Congenital hypofibrinogenemia
Genes: FGB, FCGRT, ABCB11, FGG, FGA, PRH2

## Congenital hypomyelinating neuropathy
Genes: EGR2, CNTNAP1, RNMT, NAB1, NAB2, MPZ, PMP22, SOX10

## Congenital hypoplasia of nose
Genes: LMNA, GHR, PRRX1, OTX2, WNT3, PAX3, ZMPSTE24

## Congenital hypoplastic anemia
Genes: CAD, RPS19, ADA, UMPS

## Congenital immunodeficiency disease
Genes: ITGB2, LAD1, LTBR, HLA-C, DLD

## Congenital kyphoscoliosis
Genes: GAN, SEMA6A, PLOD1, COL5A1, STAC3, FBN2

## Congenital kyphosis
Genes: FHL1, DYSF, PARP1, TSC2, DMD, SHOX, UTRN, FBN1

## Congenital lactic acidosis
Genes: PDHA1, PDHX, PET100, RMND1, PDX1, MT-CO1, PTGS1, OGDH

## Congenital lamellar cataract
Genes: MIP, HSF4, CRYBA4, IL2RG, CRYAB

## Congenital localized absence of skin
Genes: LAMA3, LAMB3, BMS1, COL7A1, LAMC2, DLL4

## Congenital macrodactylia
Genes: NPR2, PIK3CA, AIP, AKT1, PTEN, GPR101

## Congenital malformation of genital organs
Genes: AR, SALL1, WT1, ARX, ICR1, HNF1B

## Congenital malformation syndromes affecting facial appearance
Genes: GRIP1, FRAS1, TBC1D20, RAB18, FREM1, FREM2

## Congenital malformation syndromes associated with short stature
Genes: CPAP, CEP63, PRICKLE1, ROR2, ATR

## Congenital melanocytic nevus
Genes: NRAS, MC1R, GPC3, MET, BRAF, FGF23

## Congenital muscular hypertrophy-cerebral syndrome
Genes: BRD4, RAD21, NIPBL, SMC1A, SMC3

## Congenital pectus excavatum
Genes: CDAN1, EYA1, TSPYL2, ADGRG6, IS1, GAL3ST4

## Congenital phimosis
Genes: FERMT1, DSP, DKC1, PIP, PQBP1

## Congenital porencephaly
Genes: AR, COL4A1, COL4A2, IS1, LPA, F5, PRH2, TP63

## Congenital premature fusion
Genes: NELL1, FGF2, FGF13, PTH2R, FGFR2

## Congenital pyloric atresia
Genes: COL17A1, ITGB4, ITGA6, LAMC2, PLEC

## Congenital scoliosis
Genes: EGR3, SHOX, PAX1, TBX6, DLL3

## Congo hemorrhagic fever
Genes: MBTPS1, HHAT, IL10, IL6, IFNG, TNF

## Conjunctival hamartoma
Genes: KLLN, SEC23B, PIK3CA, AKT1, PTEN, SDHD, SDHB, SDHC

## Conjunctival scar
Genes: IL4, HLA-C, S100A7, KIR2DL2, SERPINH1, KIR2DL3

## Conjunctivochalasis
Genes: MMP1, MMP2, MMP3, TIMP1, TNF, MMP9

## Constrictive median neuropathy
Genes: TTR, ARSB, GNPTAB, IDUA, SH3TC2, GNAS

## Contractures of the large joints
Genes: ENPP1, DMP1, SOST, CLIC2, CCN6

## Convulsions in the newborn
Genes: SLC13A5, KCNQ2, KCNA3, KCNQ3, SLC12A2, SCN2A, SUOX

## Cornea plana
Genes: PPP3CB, PPP3R1, CNA1, KERA, SLC7A3

## Corneal Dystrophy, Band-Shaped
Genes: COL18A1, JAG1, NOD2, OVOL2, SLC4A4, VSX1

## Corneal Dystrophy, Juvenile Epithelial of Meesmann
Genes: CASP12, KRT3, SECTM1, TGFBI, KRT12

## Corneal dystrophy, Fuchs' endothelial, 1
Genes: COX8A, JUN, COL8A2, MT-CO2, TCF4

## Corneal dystrophy, Lattice type 3
Genes: CLDN7, OCLN, TG, TGFBI, TACSTD2, CLDN1


Collection: DisGeNET
